Organism: Homo sapiens
Source: Harmonizome dataset GO Biological Process Annotations 2015
Set type: biological process

Genes (8):
CD300A, CNR1, CNR2, FER, FOXF1, HMOX1, MILR1, RABGEF1

Gene set: negative regulation of mast cell activation
Any process that stops, prevents, or reduces the frequency, rate, or extent of mast cell activation. (Gene Ontology, GO_0033004)
Link: http://amigo.geneontology.org/amigo/term/GO:0033004
